pca
Homo sapiens, Harmonizome dataset GeneRIF Biological Term Annotations

Set type: biological term
Association: gene-biological term associations from literature-supported statements describing functions of genes
Measurement: association by literature curation

Genes (219):
ABCG2, ACKR3, AGR2, AKT1, AMACR, APC, APP, AR, ARG1, ARG2, ATAD3A, ATF3, ATRX, AURKA, AURKB, AURKC, BIRC5, BMX, BSG, CA9, CAMKK2, CAT, CAV1, CBX3, CCL2,
CCL5, CCN1, CCND1, CCR2, CCR5, CD40LG, CDC25C, CDH1, CDKN1A, CDKN2A, CHGA, CTNNA1, CXCL1, CXCL13, CXCL8, CXCR6, CYP1B1, CYP2C8, DDC, DDX5, DKK1, DKK3, DLC1, DNM2, DOCK2,
EFEMP1, EGFR, ELAC2, ENG, EPOR, ERBB3, ERCC2, ERG, ESR2, ETS1, EZH2, F3, FAS, FASN, FGFR4, FLT1, FOLH1, FOXO1, FZD5, GADD45A, GLI2, GLO1, GOLM1, GSK3B, GSR,
GSTA1, GSTM1, GSTP1, GSTT1, HMGCR, HMOX1, HOXB13, HSPA5, HSPB1, ID1, ID3, IGF1, IGFBP1, IGFBP3, IL10, IL1RN, IL6, ILK, ITGA2, ITGB1, KAT2A, KAT2B, KDR, KLF4, KLF9,
KLK3, LEF1, LPXN, LTBP1, MAOA, MAP2K4, MAPK1, MAPK3, MCL1, MDM2, MET, MID1, MIR106B, MIR132, MIR141, MIR143, MIR145, MIR17, MIR205, MIR214, MIR23B, MIR30C1, MIR30C2, MIR335, MIRLET7C,
MKI67, MLH1, MMP14, MMP2, MMP9, MPO, MSH2, MTA1, MTHFR, MTOR, MYB, NDRG1, NDRG2, NEUROD1, NFKB1, NHERF1, NOS3, NOTCH1, NQO1, NQO2, NR0B2, NR2C2, NRP1, NUCB2, OGG1,
ORAI1, PARK7, PARP1, PCA3, PCNA, PDGFD, PDGFRB, PIK3CA, PLAU, PLAUR, PLEC, PMS2, POSTN, POU5F1, PPP2CA, PPP2R2A, PRDX3, PRF1, PRUNE2, PSAP, PTEN, PTGS2, PTHLH, PTN, PTPRZ1,
RAF1, RASSF1, RASSF10, RELA, RELB, RNF41, RRM2, RUNX2, SCG2, SERPINE1, SETDB1, SFN, SIM2, SIRT1, SNAI2, SOD2, SOX2, SOX9, SPON2, SPOP, SPP1, ST14, STAT3, SV2A, TBK1,
TERT, TFPI, THADA, THBS2, TIMP2, TMPRSS2, TNFRSF11B, TP53, TRPM8, TRPV2, TRPV6, VDR, VEGFA, VIM, WIF1, WNT1, WNT5A, XPC, ZNF217
